Kinase: CK2alpha
Species: Homo sapiens
Database: KEA3, NetworKIN library
Content: substrates predicted by NetworKIN

Predicted substrates (807):
AATF, ABCA1, ABCB1, AC005393.1, AC116353.1, AC137834.1, ACACA, ADCY8, ADD2, AEBP2, AHCYL1, AHI1, AKAP12, AKAP3, AKAP8, AKT1, AMPH, ANXA2, APC, APEX1, APLF, APP, APPL1, AQP4, AR,
ARFGEF1, ARHGEF7, ARID3A, ARID4A, ARID4B, ARNT, ARPP19, ARRB1, ARRB2, ASAP1, ATF1, ATF2, ATF4, ATN1, ATR, ATRX, ATXN2, AURKA, AXIN1, BAD, BASP1, BCAM, BCR, BECN1, BID,
BLM, BMI1, BNIP3, BNIP3L, BOP1, BRCA1, BRD7, BRD8, BRF1, BRF2, BTAF1, BTK, C11orf58, C1R, CACNA1G, CALD1, CAMK2B, CAMK2D, CAND1, CARMIL1, CASP3, CASP7, CASP9, CASQ2, CAST,
CAV1, CAVIN1, CBX5, CCNH, CCNT2, CCT8, CD44, CD5, CDC25A, CDC25B, CDC25C, CDC34, CDC37, CDC45, CDH1, CDK19, CDK2, CDK6, CDK7, CDKN1B, CEBPZ, CENPC, CENPT, CENPU, CEP43,
CETN2, CFDP1, CFTR, CHAF1A, CHD1, CHD4, CHEK1, CIRSR, CLASP1, CLDN1, CLDN18, CLDN7, CLINT1, CLIP1, CLN3, CLSPN, CLTA, CLTB, CLTC, CLTCL1, CNR1, COIL, COP1, CPD, CPT1A,
CREB1, CREBBP, CSN1S1, CSN2, CSNK1D, CSNK1E, CSNK1G1, CSNK1G2, CSNK2A1, CSNK2A2, CSNK2B, CTBP1, CTCF, CTDP1, CTNNA1, CTNNA3, CTNNB1, CTNND1, CTR9, CTTN, CUL2, CUX1, CUX2, CWC15, DAAM2,
DAB2, DCC, DCLRE1C, DCTN2, DDIT3, DDX21, DEK, DKC1, DMD, DNAJA1, DNAJB4, DNAJC6, DNM1, DR1, DSPP, DTD1, DVL2, DVL3, DYNC1H1, E4F1, EAPP, EEA1, EED, EEF1B2, EEF1D,
EEF2, EEF2K, EGFR, EGR1, EIF2AK1, EIF2B5, EIF2S1, EIF2S2, EIF2S3, EIF3A, EIF3B, EIF3C, EIF3D, EIF3G, EIF3J, EIF4B, EIF4EBP1, EIF4H, EIF5, EIF5B, ELAC2, ELOA, ELP1, EMD, EPB41L1,
EPB41L2, EPB41L3, EPC1, EPHA2, EPHB3, EPS8, ERBB2, ERCC3, ERCC5, ERCC6, ERCC6L, ERF, ERRFI1, ESPL1, ESR1, EXO1, EZH2, F11R, F3, F5, F9, FAF1, FANCD2, FAS, FBXW7,
FES, FGF1, FGF2, FIBP, FKBP3, FKBP4, FKBP5, FLG, FLI1, FOS, FOSB, FOSL2, FOXO3, FTH1, FURIN, FUS, FZD6, GADD45GIP1, GATA1, GATAD2A, GATAD2B, GBF1, GGA1, GGA3, GH1,
GJB1, GLDC, GMFB, GOLGA2, GOLGB1, GOLPH3, GPAM, GPI, GPN1, GRIK1, GRIN2B, GSK3A, GSTM1, GSTP1, GTF2A1, GTF2A1L, GTF2B, GTF2F1, GTF2F2, GTF2I, GTF3C1, GYS1, GYS2, HCFC1, HDAC1,
HDAC2, HDAC3, HDAC4, HERC2, HES6, HIF1A, HIP1R, HIRA, HIVEP2, HLTF, HMGA2, HMGCS1, HNF1A, HNF4A, HNRNPA2B1, HNRNPC, HOXA5, HOXB6, HOXB7, HS1BP3, HSF1, HSP90AA1, HSP90AB1, HSP90B1, HSPA8,
HSPD1, HSPH1, HTT, HUWE1, HYOU1, IGF1R, IGF2R, IGFBP1, IKBKB, IKBKG, IKZF1, IL16, ILK, INCENP, ING1, ING4, ING5, INPPL1, INSR, IP6K2, IPO5, IPO7, IQGAP1, IRF3, IRS1,
IRS2, ITGA5, ITPR3, IVNS1ABP, IWS1, JAK1, JAK3, JMY, JPH3, JUN, JUNB, KANK2, KAT6A, KAT6B, KAT7, KCNH2, KCNQ2, KDM1A, KDM2B, KIF1C, KIF23, KIF2C, KIF4A, KLF1, KLHL12,
KMT2A, KNL1, KPNA1, KRT1, KRT10, KRT14, KRT18, KRT8, L1CAM, LDLRAP1, LEF1, LEO1, LGALS3, LIG1, LIG3, LMNA, LPXN, LRRFIP1, LRRFIP2, LYAR, LYN, M6PR, MAD1L1, MAP1B, MAP2,
MAP2K1, MAP2K5, MAP3K1, MAP3K11, MAP3K2, MAP3K8, MAPK13, MAPK14, MAPK7, MAPK8IP1, MAPK9, MARCKS, MAST2, MAST3, MAT1A, MAX, MBD1, MBD2, MBD3, MCL1, MCM10, MCM2, MCM5, MDM4, MEA1,
MED1, MED12, MED17, MEF2C, MERTK, MGMT, MINK1, MIS18BP1, MLH1, MLXIPL, MME, MRE11, MRTFA, MS4A1, MSH6, MTA2, MTDH, MTOR, MYBL1, MYBL2, MYC, MYCBP2, MYCN, MYF5, MYH6,
MYLK, MYO18A, MYOCD, MYOF, NAA15, NAP1L1, NAP1L4, NBN, NCAM1, NCBP1, NCOA3, NCOR1, NCOR2, NDRG1, NECTIN1, NEFL, NEFM, NEK9, NES, NF1, NFATC3, NFKB2, NFKBIA, NFKBIB, NFKBIE,
NGFR, NHERF1, NINL, NKRF, NKX2-5, NKX3-1, NOLC1, NOP2, NOP53, NOP56, NOS3, NOTCH2, NPM1, NPM3, NSD2, NSUN2, NUCLEOLIN, NUDC, OCLN, ODC1, OGA, OTUD5, PA2G4, PACS1, PAK2,
PALB2, PARD3, PARD6A, PARP1, PAWR, PCNT, PCYT1A, PCYT1B, PDAP1, PDCD4, PDE3A, PDE4A, PDGFRB, PENK, PGR, PHAX, PHF12, PHIP, PHKA1, PIAS1, PIK3R1, PIK3R5, PIKFYVE, PIN4, PIP5K1B,
PITX1, PKD2, PLA2G4A, PLAU, PLD2, PLEC, PLIN1, PML, PNN, POLD1, POLD3, POLE3, POLR1A, POLR1G, POLR2A, POLR2F, POLR3E, POLR3GL, PPFIA1, PPID, PPM1A, PPME1, PPP1R1B, PPP1R2, PPP1R3A,
PPP1R8, PPP2R5A, PPP3CA, PPP3R1, PRICKLE1, PRICKLE2, PRKAR1B, PRKAR2A, PRKCA, PRKCD, PRKCE, PRKCI, PRKCZ, PRKD1, PRKDC, PRKN, PRL, PRPF3, PRRC2A, PSEN1, PSMA3, PSMA4, PSMD2, PTDSS1, PTEN,
PTGES3, PTPN1, PURB, PXN, RAB27A, RAB3A, RAB3B, RABGAP1, RACK1, RAD50, RAD51AP1, RAD52, RAD9A, RALY, RANBP2, RANBP3, RANGAP1, RB1, RBBP4, RBBP6, RBL2, RCC2, RCOR1, REL, RELA,
RERE, RGS19, RGS4, RIMS1, RMDN3, RNF20, RNF7, RNPS1, ROCK2, RPA2, RPL13, RPL15, RPL24, RPLP0, RPLP1, RPLP2, RPS10, RPS13, RPS17, RPS6, RPS6KA3, RPS6KA5, RPS6KB1, RPS8, RRAD,
RRP15, RRP1B, RSF1, RTF1, RYR1, S100A11, SALL4, SAP30, SAP30L, SART3, SAT1, SDC4, SDCBP, SEC31A, SENP3, SEPTIN5, SERBP1, SERPINF1, SETD2, SETDB1, SF3A3, SF3B2, SFN, SFPQ, SGO1,
SGO2, SGTA, SH3KBP1, SHOX, SHTN1, SIN3A, SIN3B, SIRT1, SIRT2, SKA3, SKP2, SLC18A2, SLC24A4, SLC2A2, SLC45A2, SLC9A3, SMAD2, SMARCA2, SMARCC1, SMARCC2, SMC1A, SNAI1, SNAP23, SNAPC4, SNAPC5,
SNCA, SNCAIP, SNIP1, SNX18, SORT1, SOX9, SP1, SP3, SPAG9, SPIB, SPP1, SPTBN1, SPTBN2, SPTBN4, SQSTM1, SRC, SREK1, SRF, SRFBP1, SRP68, SRPRA, SRSF1, SRSF11, SSB, SSR1,
SSR3, SSRP1, ST13, STAB2, STAT1, STAT3, STATH, STC2, STIP1, STRN, STRN3, STX10, STX1A, STX1B, STX4, STX6, STXBP4, STXBP5, SUB1, SUDS3, SUMO1, SUPT16H, SUPT5H, SUPT6H, SUPT7L,
SUZ12, SYN1, SYNJ2, SYNRG, SYT1, SYT2, SYTL4, TAF1D, TAF3, TAF7, TBX3, TCF20, TCF7L2, TDP1, TERT, TFPI, TGFBR1, TGIF1, TGS1, TH, THRA, TIMELESS, TJP1, TJP2, TJP3,
TLE1, TLN1, TLR4, TNFAIP3, TNIK, TOMM20, TOP1, TOP2A, TOPBP1, TOPORS, TP53, TP53BP1, TP53BP2, TP73, TPR, TPX2, TRAF2, TRHR, TRIM28, TRIP11, TRPC6, TRPV1, TSC2, TSPY3, TTC1,
TUBB3, TXLNA, TXLNG, TXN, UBA2, UBE2R2, UBE3A, UBR4, UBTF, UHRF1, UIMC1, USP1, USP39, USP4, USP7, VAMP1, VAMP2, VAMP3, VAMP4, VANGL1, VANGL2, VASP, VCAN, VCL, VCP,
VDR, VIM, VRK1, VTN, WAS, WASL, WDR48, WEE1, XK, XPC, XPO1, XRCC1, XRCC4, XRCC5, XRCC6, YBX1, YBX3, YWHAQ, YWHAZ, YY1, ZBTB7A, ZEB1, ZFHX3, ZFP36, ZFPM1,
ZHX1, ZMYM2, ZMYM3, ZNF217, ZNF318, ZNF639, ZYX
